Organism: Homo sapiens
Source: Enrichr library Rummagene kinases
Set type: gene sets mined from supplementary tables of open-access papers
Resource: https://rummagene.com/

Genes (25):
- STEAP1B (STEAP family member 1B)
- KATNAL2 (katanin catalytic subunit A1 like 2)
- GCFC2 (GC-rich sequence DNA-binding factor 2)
- ZC3HAV1L (ZC3HAV1 like)
- RASL10A (RAS like family 10 member A)
- PRCP (prolylcarboxypeptidase)
- IKZF2 (IKAROS family zinc finger 2)
- ENY2 (ENY2 transcription and export complex 2 subunit)
- F8A2 (coagulation factor VIII associated 2)
- RFX1 (regulatory factor X1)
- F8A3 (coagulation factor VIII associated 3)
- STYK1 (STY kinase 1)
- TBX1 (T-box transcription factor 1)
- PLA2R1 (phospholipase A2 receptor 1)
- SLC25A52 (solute carrier family 25 member 52)
- SWAP70 (switching B cell complex subunit SWAP70)
- SLC25A51 (solute carrier family 25 member 51)
- TMEM8B (transmembrane protein 8B)
- STEAP1 (STEAP family member 1)
- GBP5 (guanylate binding protein 5)
- F8A1 (coagulation factor VIII associated 1)
- EPN2 (epsin 2)
- FAM110D (family with sequence similarity 110 member D)
- CHRNB3 (cholinergic receptor nicotinic beta 3 subunit)
- ALDH6A1 (aldehyde dehydrogenase 6 family member A1)

Set: PMC3430588-1477-3155-10-16-S6.pdf-26-CCRK CDK20
Study: PMC3430588
